Organism: Homo sapiens
Source: miEAA, miRTarBase mature

microRNAs (95):
hsa-miR-1193, hsa-miR-1229-3p, hsa-miR-1278, hsa-miR-1297, hsa-miR-1303, hsa-miR-1306-5p, hsa-miR-130a-5p, hsa-miR-155-3p, hsa-miR-181a-5p, hsa-miR-181b-5p, hsa-miR-181c-5p, hsa-miR-181d-5p, hsa-miR-1825, hsa-miR-1827, hsa-miR-1910-3p, hsa-miR-1911-5p, hsa-miR-193b-5p, hsa-miR-1976, hsa-miR-199a-5p, hsa-miR-199b-5p, hsa-miR-219b-3p, hsa-miR-2392, hsa-miR-23a-3p, hsa-miR-23b-3p, hsa-miR-23c,
hsa-miR-2467-3p, hsa-miR-26a-5p, hsa-miR-26b-5p, hsa-miR-296-3p, hsa-miR-302a-5p, hsa-miR-302f, hsa-miR-3187-3p, hsa-miR-329-5p, hsa-miR-3612, hsa-miR-3682-5p, hsa-miR-376a-3p, hsa-miR-376b-3p, hsa-miR-378a-5p, hsa-miR-3925-3p, hsa-miR-3929, hsa-miR-4262, hsa-miR-4272, hsa-miR-4302, hsa-miR-4422, hsa-miR-4435, hsa-miR-4452, hsa-miR-4465, hsa-miR-4478, hsa-miR-4649-3p, hsa-miR-4680-5p,
hsa-miR-4695-5p, hsa-miR-4698, hsa-miR-4701-5p, hsa-miR-4712-5p, hsa-miR-4720-3p, hsa-miR-4722-5p, hsa-miR-4761-5p, hsa-miR-4768-3p, hsa-miR-4768-5p, hsa-miR-4804-3p, hsa-miR-485-5p, hsa-miR-515-5p, hsa-miR-519e-5p, hsa-miR-548e-5p, hsa-miR-548s, hsa-miR-5580-3p, hsa-miR-5697, hsa-miR-588, hsa-miR-600, hsa-miR-629-3p, hsa-miR-650, hsa-miR-6511a-3p, hsa-miR-6511a-5p, hsa-miR-6511b-3p, hsa-miR-665,
hsa-miR-6746-5p, hsa-miR-6771-3p, hsa-miR-6771-5p, hsa-miR-6784-3p, hsa-miR-6808-5p, hsa-miR-6809-3p, hsa-miR-6833-3p, hsa-miR-6840-3p, hsa-miR-6843-3p, hsa-miR-6845-3p, hsa-miR-6848-3p, hsa-miR-6862-3p, hsa-miR-6873-3p, hsa-miR-6884-5p, hsa-miR-6893-5p, hsa-miR-7160-5p, hsa-miR-766-3p, hsa-miR-770-5p, hsa-miR-8063, hsa-miR-940

microRNA set: ZNF669
